cocaine dependence
Homo sapiens, Harmonizome dataset GWASdb SNP-Disease Associations

A drug dependence that is a psychological dependency on the regular use of cocaine. (Human Disease Ontology, DOID_9975)

Link: http://jjwanglab.org/gwasdb/gwasdb2/gwasdb2/go_trait/DOID:9975
Set type: disease
Association: gene-disease associations by manual GWAS curation
Measurement: genetic association by data aggregation from genome-wide association and other genetic association studies

Genes (47):
- FAM53B (family with sequence similarity 53 member B)
- NCOR2 (nuclear receptor corepressor 2)
- ANKRD31 (ankyrin repeat domain 31)
- CPE (carboxypeptidase E)
- CDK1 (cyclin dependent kinase 1)
- RIMS2 (regulating synaptic membrane exocytosis 2)
- FERMT1 (FERM domain containing kindlin 1)
- ATP2B2 (ATPase plasma membrane Ca2+ transporting 2)
- ZSWIM5 (zinc finger SWIM-type containing 5)
- GCOM1 (GCOM1, MYZAP-POLR2M combined locus)
- RNF43 (ring finger protein 43)
- C1QL2 (complement C1q like 2)
- CSMD3 (CUB and Sushi multiple domains 3)
- SCGB1D4 (secretoglobin family 1D member 4)
- MYL12A (myosin light chain 12A)
- LGR6 (leucine rich repeat containing G protein-coupled receptor 6)
- STEAP3 (STEAP3 metalloreductase)
- APBB2 (amyloid beta precursor protein binding family B member 2)
- LRRTM4 (leucine rich repeat transmembrane neuronal 4)
- AOAH (acyloxyacyl hydrolase)
- FHOD3 (formin homology 2 domain containing 3)
- RBFOX1 (RNA binding fox-1 homolog 1)
- ASAP1 (ArfGAP with SH3 domain, ankyrin repeat and PH domain 1)
- ANK3 (ankyrin 3)
- CHST3 (carbohydrate sulfotransferase 3)
- TBC1D1 (TBC1 domain family member 1)
- RETREG1 (reticulophagy regulator 1)
- GP6 (glycoprotein VI platelet)
- NCAM1 (neural cell adhesion molecule 1)
- ADGRE1 (adhesion G protein-coupled receptor E1)
- BPIFB4 (BPI fold containing family B member 4)
- FAM107B (family with sequence similarity 107 member B)
- LINC01121 (long independently transcribed non-coding RNA 1121)
- DEPTOR (DEP domain containing MTOR interacting protein)
- ZNRF1 (zinc and ring finger 1)
- HDAC5 (histone deacetylase 5)
- HSF5 (heat shock transcription factor 5)
- VTI1A (vesicle transport through interaction with t-SNAREs 1A)
- RSU1 (Ras suppressor protein 1)
- VWF (von Willebrand factor)
- PIGB (phosphatidylinositol glycan anchor biosynthesis class B)
- EHD4 (EH domain containing 4)
- MTMR4 (myotubularin related protein 4)
- MBL2 (mannose binding lectin 2)
- POLR1A (RNA polymerase I subunit A)
- KRT73 (keratin 73)
- ADRA1A (adrenoceptor alpha 1A)
